# sleep disorder

Organism: Xenopus tropicalis
Source: Alliance of Genome Resources disease annotations
Evidence codes: IEA electronic annotation

A disease of mental health that involves disruption of sleep patterns.

Associated genes (35):
- adrb1 (adrenoceptor beta 1): implicated via orthology, IEA based on ADRB1 (Hsa)
- bace1 (beta-site APP-cleaving enzyme 1): marker via orthology, IEA based on Bace1 (Rno)
- bdnf (brain-derived neurotrophic factor): marker via orthology, IEA based on Bdnf (Rno)
- bhlhe41 (basic helix-loop-helix family member e41): implicated via orthology, IEA based on BHLHE41 (Hsa)
- clock (clock circadian regulator): implicated via orthology, IEA based on Clock (Mmu)
- crh (corticotropin releasing hormone): marker via orthology, IEA based on Crh (Rno)
- crh.2 (corticotropin releasing hormone gene 2): marker via orthology, IEA based on Crh (Rno)
- cst8 (cystatin-C): marker via orthology, IEA based on Cst3 (Rno)
- cttn (cortactin): marker via orthology, IEA based on Cttn (Rno)
- dlat (dihydrolipoamide S-acetyltransferase): marker via orthology, IEA based on Dlat (Rno)
- drd1 (dopamine receptor D1): marker via orthology, IEA based on Drd1 (Rno)
- edn3 (endothelin-3): implicated via orthology, IEA based on EDN3 (Hsa)
- eef2 (eukaryotic translation elongation factor 2, gene 1): marker via orthology, IEA based on Eef2 (Rno)
- eef2.2 (eukaryotic translation elongation factor 2, gene 2): marker via orthology, IEA based on Eef2 (Rno)
- ghrh (growth hormone releasing hormone): marker via orthology, IEA based on Ghrh (Rno)
- grin2b (glutamate receptor, ionotropic, N-methyl D-aspartate 2B): marker via orthology, IEA based on Grin2b (Rno)
- gsr (glutathione reductase): marker via orthology, IEA based on Gsr (Rno)
- igf1r (insulin like growth factor 1 receptor): implicated via orthology, IEA based on InR (Dme)
- insr (insulin receptor): implicated via orthology, IEA based on InR (Dme)
- insrr (insulin receptor related receptor): implicated via orthology, IEA based on InR (Dme)
- LOC100496172 (ervatamin-C): marker via orthology, IEA based on Ctsh (Rno)
- map2k4 (mitogen-activated protein kinase kinase 4): marker via orthology, IEA based on Map2k4 (Rno)
- nampt (nicotinamide phosphoribosyltransferase): marker via orthology, IEA based on Nampt (Rno)
- nf1 (neurofibromin 1): implicated via orthology, IEA based on Nf1 (Dme)
- ngb (neuroglobin): marker via orthology, IEA based on Ngb (Rno)
- npsr1 (neuropeptide S receptor 1): implicated via orthology, IEA based on NPSR1 (Hsa)
- npy (neuropeptide Y): marker via orthology, IEA based on Npy (Rno)
- pomc (proopiomelanocortin): marker via orthology, IEA based on Pomc (Rno)
- tfap2a (transcription factor AP-2 alpha): implicated via orthology, IEA based on TfAP-2 (Dme)
- tfap2b (transcription factor AP-2 beta): implicated via orthology, IEA based on TfAP-2 (Dme)
- tfap2c (transcription factor AP-2 gamma): implicated via orthology, IEA based on TfAP-2 (Dme)
- tfap2d (transcription factor AP-2 delta): implicated via orthology, IEA based on TfAP-2 (Dme)
- tfap2e (transcription factor AP-2 epsilon): implicated via orthology, IEA based on TfAP-2 (Dme)
- XB5728872 (cystatin-like): marker via orthology, IEA based on Cst3 (Rno)
- XB990108 (cystatin-like): marker via orthology, IEA based on Cst3 (Rno)

Further genes annotated to more specific terms (109):
nr3c1, snca, atxn3, LOC100494743, adora1, btnl8, nrg1, myo1h, LOC100496716, pknox2, glra1, LOC100496876, mmp9.2, apcs.2, ngf, tnfrsf1a, btbd9, tnf, apcs.3, meis3, XB5745823, il6, edn1, meis2, hmox1,
tlx3, adipoq, pknox1, slc9a3, LOC105946938, nos3, timeless, lepr, chrna2, LOC116411693, per3, dnmt1, mhc2-daa, bmp7, ins, ptx3, chkb, ptgs2, cysltr1, mapt, ednra, app, hcrtr2, pla2g7, LOC116406665,
hbg2, rela, bpil, hbe1.2, lbx1, meis1, serpine1, cyba, LOC101735171, sftpb, nos2, il10, slc6a4, ctss, csnk1d, mhc2-dab, il18, hcrt, ghrl, lgi1, il6r, crp.2, nefl, csnk1e, LOC116406483,
LOC100496169, ace, LOC116406856, per2, vdr, crp.1, slc11a2, lep, LOC108644855, aanat, cry1, phox2b, il1b, LOC100494223, tph2, prnp, tac1, ltc4s, htr2a, gc, ghsr, tf, ltc4s.2, cnp, tardbp,
hbe1, cd40lg, tacr1, ntrk1, muc1, LOC100494903, tbp, ptprd, ccl5

Identifier: DOID:535
Synonyms: long sleeper syndrome; non-organic sleep disorder; sleep disorders; Sleep Related Neurogenic Tachypnea; Sleep Wake Disorder; sleep wake disorders
Parent terms: is a disease of mental health; is a Neurologic Manifestations
Child terms with annotated genes: advanced sleep phase syndrome (7); familial temporal lobe epilepsy 1 (1); bruxism (1); Dyssomnias (107); Parasomnias (13)
